neuropeptides
Homo sapiens, Harmonizome dataset Phosphosite Textmining Biological Term Annotations

Set type: biological term
Association: protein-biological term associations by occurrence of biological term in abstracts of publications describing phosphosite on protein
Measurement: association by text-mining

Genes (69):
- NGEF (neuronal guanine nucleotide exchange factor)
- RPS6KB1 (ribosomal protein S6 kinase B1)
- PRDX6 (peroxiredoxin 6)
- NF2 (NF2, moesin-ezrin-radixin like (MERLIN) tumor suppressor)
- GUCY1A1 (guanylate cyclase 1 soluble subunit alpha 1)
- RPS6 (ribosomal protein S6)
- ADD1 (adducin 1)
- HTT (huntingtin)
- STAT3 (signal transducer and activator of transcription 3)
- PTK2 (protein tyrosine kinase 2)
- DTNB (dystrobrevin beta)
- PLCG1 (phospholipase C gamma 1)
- SYN3 (synapsin III)
- PRKD1 (protein kinase D1)
- HCRTR1 (hypocretin receptor 1)
- MAPK8 (mitogen-activated protein kinase 8)
- SCG5 (secretogranin V)
- RHEB (Ras homolog, mTORC1 binding)
- NR5A1 (nuclear receptor subfamily 5 group A member 1)
- KDR (kinase insert domain receptor)
- MAPKAPK5 (MAPK activated protein kinase 5)
- CTNNB1 (catenin beta 1)
- NRXN1 (neurexin 1)
- SLC18A2 (solute carrier family 18 member A2)
- RAC1 (Rac family small GTPase 1)
- NTRK2 (neurotrophic receptor tyrosine kinase 2)
- IRS1 (insulin receptor substrate 1)
- APP (amyloid beta precursor protein)
- REPS2 (RALBP1 associated Eps domain containing 2)
- CASK (calcium/calmodulin dependent serine protein kinase)
- OPRK1 (opioid receptor kappa 1)
- MAPK3 (mitogen-activated protein kinase 3)
- ATF2 (activating transcription factor 2)
- AKT1 (AKT serine/threonine kinase 1)
- GABRB1 (gamma-aminobutyric acid type A receptor subunit beta1)
- EPB41 (erythrocyte membrane protein band 4.1)
- MAPK14 (mitogen-activated protein kinase 14)
- EIF4EBP1 (eukaryotic translation initiation factor 4E binding protein 1)
- MAPK1 (mitogen-activated protein kinase 1)
- EPHA2 (EPH receptor A2)
- SRC (SRC proto-oncogene, non-receptor tyrosine kinase)
- THOP1 (thimet oligopeptidase 1)
- RB1 (RB transcriptional corepressor 1)
- EPN1 (epsin 1)
- AKT1S1 (AKT1 substrate 1)
- NTRK1 (neurotrophic receptor tyrosine kinase 1)
- FLCN (folliculin)
- SHC3 (SHC adaptor protein 3)
- PXN (paxillin)
- CCT2 (chaperonin containing TCP1 subunit 2)
- LEPR (leptin receptor)
- RET (ret proto-oncogene)
- PTPRE (protein tyrosine phosphatase receptor type E)
- JUN (Jun proto-oncogene, AP-1 transcription factor subunit)
- RAF1 (Raf-1 proto-oncogene, serine/threonine kinase)
- BRAF (B-Raf proto-oncogene, serine/threonine kinase)
- GRIA1 (glutamate ionotropic receptor AMPA type subunit 1)
- PACSIN1 (protein kinase C and casein kinase substrate in neurons 1)
- VIM (vimentin)
- RPTOR (regulatory associated protein of MTOR complex 1)
- PTPN3 (protein tyrosine phosphatase non-receptor type 3)
- TRPV1 (transient receptor potential cation channel subfamily V member 1)
- GRIN1 (glutamate ionotropic receptor NMDA type subunit 1)
- KCNA3 (potassium voltage-gated channel subfamily A member 3)
- SLC18A3 (solute carrier family 18 member A3)
- DCX (doublecortin)
- SCG2 (secretogranin II)
- PGR (progesterone receptor)
- MAPT (microtubule associated protein tau)
